PMC6218675 F1
Homo sapiens, Enrichr library PFOCR Pathways 2023

Study: PMC6218675
Set type: genes read from a pathway figure of a published paper
Resource: https://pfocr.wikipathways.org/

Genes (9):
LBR, KIF5B, CCN2, GRB2, SRF, SMAD3, SMAD2, TAFAZZIN, SMAD4
